cellular hyperosmotic salinity response
Macaca mulatta, Gene Ontology annotations

Any process that results in a change in state or activity of a cell (in terms of movement, secretion, enzyme production, gene expression, etc.) as a result of detection of, or exposure to, an increase in the concentration of salt (particularly but not exclusively sodium and chloride ions) in the environment.

Identifier: GO:0071475
Synonyms: cellular response to hyperosmotic salt stress
Parent terms: is a hyperosmotic salinity response; is a cellular response to salt stress; is a cellular hyperosmotic response
Aspect: biological process
Evidence codes: IEA electronic annotation

Genes annotated directly (1):
- AKR1B1 (aldo-keto reductase family 1 member B): involved in, IEA
